Disease: sickle cell-hemoglobin d disease syndrome
Species: Homo sapiens
Database: GenCC gene-disease validity submissions
Identifier: MONDO:0016670

Genes (1):
- HBB (hemoglobin subunit beta): supportive (autosomal recessive, Orphanet) PMID:20301551
